# MIT domain binding

Organism: Rattus norvegicus
Source: Gene Ontology annotations
Aspect: molecular function
Evidence codes: IEA electronic annotation; ISO sequence orthology

Binding to a MIT protein domain. The MIT domain is found in vacuolar sorting proteins, spastin (probable ATPase involved in the assembly or function of nuclear protein complexes), and a sorting nexin, which may play a role in intracellular trafficking.

Genes annotated directly (3):
- Ist1 (IST1 factor associated with ESCRT-III): enables, IEA; ISO
- Chmp1b (charged multivesicular body protein 1B): enables, ISO
- Capn7 (calpain 7): enables, ISO

Identifier: GO:0090541
Parent terms: is a protein domain specific binding
